Organism: Homo sapiens
Source: Enrichr library ARCHS4 IDG Coexp
Set type: genes whose expression correlates most with the named gene across public RNA-seq samples
Resource: http://amp.pharm.mssm.edu/archs4

Genes (299):
AC003989.3, AC003989.4, AC004951.5, AC005086.3, AC005189.6, AC008280.1, AC016582.2, AC022182.2, AC091492.2, AC096921.2, AC104297.1, ACBD3, ACBD5, ACTG1P3, ACVR2A, ADORA3, ADSS2, AKAIN1, ALLC, AP5M1, ARHGAP15, ARHGAP19-SLIT1, ARHGAP42, ASAH2B, ASPRV1,
BLTP1, BMS1P13, BNIP3P10, BNIP3P5, BTAF1, BTBD6P1, CAPZA2, CCDC14, CCDC71L, CCNJP2, CCT4P2, CEP104, CH17-64J14.4, CICP13, CLEC4A, CLK3, CNOT10, CTA-313A17.2, CTB-2L9.1, CTC-338M12.13, CTD-2206G10.2, CTD-2301A4.3, CTD-2542C24.14, CTDSPL2, CWC27,
DCAF13, DDHD1, DLD, DMRTA2, DMXL1, DNAJC10, DNAJC25, DOCK11, DRAM2, DSCAM, DST, EAF2, ECHDC1, EFL1P1, EIF5AP4, ELOA, ENPP7P12, ENTPD7, ERVV-1, EVI5, FAM13B, FAM204A, FBXL3, FCF1P2, FCHO2,
FDPSP2, FIRRM, FKBP14, FNDC8, FRG1FP, GCAT, GEMIN4, GFPT1, GHRH, GLMN, GNAI3, GPATCH2L, GPN3, GPR183, GPR85, GRAMD4P7, GRSF1, GSTA4, HEATR5A, HERPUD1, HIGD1AP1, HMGN1P15, HNRNPA1P42, HNRNPA1P58, HNRNPA1P59,
HNRNPA1P9, HNRNPU, HP1BP3, HTR1DP1, HTR7P1, HYAL4, IFT70A, IGDCC4, IL1RAPL1, INTS4, INTS8, KCTD6, KCTD9P4, KDM5A, KLHL24, KRCC1, KRT18P57, LHFPL5, LILRA1, LRP1B, LRRC18, LRRC40, LRRFIP2, MARCKS, MCOLN2,
MCPH1, MDM4, MED17, MFN1, MIER1, MRPL30, MRPL40P1, MRPS5, MTND2P16, MYADML, MYCBP2, MYNN, N4BP2L2, NAPSB, NCAPD3, NCBP1, NDUFAF4P3, NEU3, NPAT, NPM1P23, NPM1P46, NSD1, NSFP1, NUP54, NUTF2P7,
OFCC1, OR4A14P, OVOL1, PAX3, PCDHB3, PFN1P10, PHB1P6, PHF6, PHYHIPL, PIK3C3, PIKFYVE, PJA1, PLBD1, PLEKHG7, PLXNC1, POU5F1P4, PPHLN1, PPIAP6, PPIL3, PPP6C, PRELID1P3, PRPF18, PRPF38A, PRUNE1P1, PTPN4,
PTTG1P1, PUM2, RAB11A, REXO2, RFTN2, RLIMP1, RP1-145M24.1, RP1-159M24.1, RP1-273G13.2, RP11-1070B7.1, RP11-152F13.13, RP11-158M2.6, RP11-195E2.1, RP11-203I2.2, RP11-231E6.3, RP11-248E9.7, RP11-24H1.1, RP11-262M14.2, RP11-266L9.6, RP11-321A17.3, RP11-325P15.2, RP11-381E24.4, RP11-417L14.1, RP11-474L11.5, RP11-549L6.2,
RP11-557J10.3, RP11-571F15.3, RP11-578F21.1, RP11-57K17.1, RP11-613M10.9, RP11-619A10.1, RP11-631M6.3, RP11-637O19.3, RP11-640N20.8, RP11-668G10.2, RP11-673D15.8, RP11-729L2.2, RP11-730B22.1, RP11-76E16.2, RP11-831F12.3, RP11-87C12.2, RP11-927P21.8, RP3-407E4.4, RP3-476K8.4, RP4-614C10.1, RP4-673D20.6, RP5-937E21.8, RP5-961K14.1, RPL17P1, RPL17P2,
RPL21P126, RPL21P32, RPL5P25, RPL9P3, RPS3P7, SAV1, SCYL2, SEC31A, SELENOWP1, SEPTIN14P19, SETP12, SFT2D3, SLC16A13, SLC18B1, SLC5A2, SLC5A4, SMG1P1, SMG1P3, SMIM17, SNRPCP4, SNRPEP5, STXBP3, SUB1P4, SUMO4, SUPV3L1,
TACR1, TACR2, TAOK1, TAS2R14, TAS2R30, TAS2R43, TBC1D31, TEX15, TGM5, THADA, THSD7B, TMEM185AP1, TOGARAM1, TOPORS, TPMTP2, TRMT13, TTC27, TUBAP4, TXNL1, UTRN, UTY, VPS13B, VPS35P1, VRK2, VWA8,
WDR35, WDR41, YBX1P4, YPEL5P2, ZDBF2, ZDHHC4P1, ZFP69, ZNF112, ZNF18, ZNF233, ZNF260, ZNF268, ZNF292, ZNF320, ZNF431, ZNF432, ZNF449, ZNF550, ZNF781, ZNF81, ZNF814, ZNF846, ZNF91, ZSCAN12

Set: TAS2R46 IDG GPCR ARCHS4 coexpression
